Extravillous trophoblast, Placenta
Homo sapiens, CellMarker 2.0

Cell Ontology: CL:0008036
Papers: Establishment of Trophoblast-Like Tissue Model from Human Pluripotent Stem Cells in Three-Dimensional Culture System. Advanced science (Weinheim, Baden-Wurttemberg, Germany) 2021 (PMID 34813178)
Tissue: Placenta
Condition: normal

Marker genes (6):
- MMP9 (matrix metallopeptidase 9): experiment (PMID 34813178)
- ITGA1 (integrin subunit alpha 1): experiment (PMID 34813178)
- HLA-G (major histocompatibility complex, class I, G): experiment (PMID 34813178)
- ITGA5 (integrin subunit alpha 5): experiment (PMID 34813178)
- MMP2 (matrix metallopeptidase 2): experiment (PMID 34813178)
- CD9 (CD9 molecule): experiment (PMID 34813178)
